# B cell lineage commitment

Organism: Mus musculus
Source: Gene Ontology annotations
Aspect: biological process
Evidence codes: IMP mutant phenotype; ISO sequence orthology; ISS sequence or structural similarity

The process in which a lymphoid progenitor cell becomes committed to become any type of B cell.

Genes annotated directly (5):
- Bcl2 (B cell leukemia/lymphoma 2): acts upstream of or within, IMP (occurs in bone marrow; results in commitment to B cell) PMID:8788039
- Trp53 (transformation related protein 53): acts upstream of or within, IMP (occurs in spleen; results in commitment to B cell) PMID:8788039; IMP (occurs in thymus; results in commitment to B cell) PMID:8788039; IMP (occurs in bone marrow; results in commitment to B cell) PMID:8788039
- Prkdc (protein kinase, DNA activated, catalytic polypeptide): acts upstream of or within, IMP (occurs in spleen; results in commitment to B cell) PMID:8788039; IMP (occurs in thymus; results in commitment to B cell) PMID:8788039; IMP (occurs in bone marrow; results in commitment to B cell) PMID:8788039
- Tcf3 (transcription factor 3): involved in, IMP PMID:19833765; ISO; ISS
- Rag2 (recombination activating gene 2): acts upstream of or within, IMP (occurs in spleen; results in commitment to B cell) PMID:8788039; IMP (occurs in thymus; results in commitment to B cell) PMID:8788039; IMP (occurs in bone marrow; results in commitment to B cell) PMID:8788039

Further genes annotated to more specific terms (1):
- Slamf8 (SLAM family member 8)

Identifier: GO:0002326
Synonyms: B lymphocyte lineage commitment; B-cell lineage commitment; B-lymphocyte lineage commitment
Parent terms: is a cell fate commitment; part of B cell differentiation
Child terms with annotated genes: B-1 B cell lineage commitment (1)
